Gene list: CASP10
Species: Homo sapiens
Database: Harmonizome dataset Pathway Commons Protein-Protein Interactions
Description: caspase 10, apoptosis-related cysteine peptidase. This gene encodes a protein which is a member of the cysteine-aspartic acid protease (caspase) family. Sequential activation of caspases plays a central role in the execution-phase of cell apoptosis. Caspases exist as inactive proenzymes which undergo proteolytic processing at conserved aspartic residues to produce two subunits, large and small, that dimerize to form the active enzyme. This protein cleaves and activates caspases 3 and 7, and the protein itself is processed by caspase 8. Mutations in this gene are associated with type IIA autoimmune lymphoproliferative syndrome, non-Hodgkin lymphoma and gastric cancer. Alternatively spliced transcript variants encoding different isoforms have been described for this gene. [provided by RefSeq, Apr 2011] (NCBI Entrez Gene Database, 843)
Link: http://www.ncbi.nlm.nih.gov/gene/843
Set type: interacting protein
Association: protein-protein associations from low-throughput or high-throughput protein-protein interaction data
Measurement: association by data aggregation

Genes (192):
ACTB, ACTG1, ACTN1, ACTN4, AHNAK, ANP32B, ANXA11, ANXA2, AP2B1, AP3D1, AP3S1, APEX1, ARF1, ARHGDIA, ARHGDIB, ARL2, ATP6V1A, ATP6V1B2, ATP6V1C1, ATP6V1E1, AXIN1, BAG4, BCLAF1, BFAR, BID,
C11ORF48, CAND1, CAPZA1, CAPZA2, CASP1, CASP14, CASP2, CASP3, CASP4, CASP6, CASP7, CASP8, CASP8AP2, CASP9, CCAR1, CD46, CD9, CFL1, CFLAR, CHMP2A, CLTC, COMMD5, COPB1, COPZ1, CRADD,
CSE1L, CSK, CUL3, CYCS, CYFIP1, DAXX, DEDD, DEDD2, DNM1L, DNM2, DSP, DYNC1H1, ECE2, EDA2R, EHD1, EHD4, ENO1, EPB41L2, EZR, FADD, FAF1, FAS, FASLG, FCSK, FLNA,
FLNB, FLNC, FNTA, GAPDH, GPA33, GSK3B, GZMB, IFIH1, IFRD1, IPO5, IQGAP1, IQGAP2, KHDRBS1, KIF5B, KLC1, KPNB1, LASP1, LDHA, LDHB, LGALS4, MAP3K14, MAPK1, MAPK3, MAPK8, MAVS,
MSN, MX1, MYH14, MYH9, MYL6, MYL6B, NCAPG, NFKBIL1, OIP5, OTUD7B, PCNA, PDCD10, PHF20L1, PHGDH, PKM, PLAA, PLCB3, PLEC, POLR2A, PPL, PPP1CA, PPP2R1A, PPP2R2A, PPP5C, PRKDC,
RAB11A, RAB15, RAB5B, RAB5C, RAB7A, RAC1, RAC2, RACK1, RAN, RB1, RCC2, RDX, RHOA, RIGI, RIOK3, RIPK1, RNF135, RNF34, RYBP, SART3, SEC31A, SELENBP1, SEPTIN2, SEPTIN7, SEPTIN9,
SET, SETD3, SH3GL2, SNX1, SNX2, SPTAN1, SPTBN1, SQSTM1, SRP14, SRP68, SRP72, STIP1, STX3, TFRC, TKFC, TLN1, TNFRSF10A, TNFRSF10B, TNFRSF10D, TNFRSF1A, TNFSF10, TNPO1, TPM3, TRADD, TRAF1,
TRAF2, TRIM25, TRIM28, UBC, UBE2O, UBQLN1, UBQLN2, UBXN1, USO1, VSNL1, WNK1, XPO1, XPO4, XPO5, XPO7, XPOT, ZWILCH
